structural constituent of pupal chitin-based cuticle
Drosophila melanogaster, Gene Ontology annotations

The action of a molecule that contributes to the structural integrity of the chitin-based cuticle of a pupa. An example of this is found in Drosophila melanogaster.

Identifier: GO:0008011
Parent terms: is a structural constituent of chitin-based cuticle
Aspect: molecular function
Evidence codes: IDA direct assay; ISS sequence or structural similarity; TAS traceable author statement

Genes annotated directly (5):
- Edg78E (Ecdysone-dependent gene 78E): enables, TAS PMID:1713868; TAS PMID:8253272
- Edg84A (Ecdysone-dependent gene 84A): enables, TAS PMID:1713868; TAS PMID:8253272
- Edg91 (Ecdysone-dependent gene 91): enables, TAS PMID:1713868
- Pcp (Pupal cuticle protein): enables, TAS PMID:8253272; ISS PMID:3079672
- obst-E (obstructor-E): enables, IDA PMID:28076349
